# HP_PRECOCIOUS_PUBERTY_IN_FEMALES

Organism: Homo sapiens
Source: MSigDB 2026.2.Hs, Human Phenotype Ontology

Precocious puberty in females. The onset of puberty before the age of 8 years in girls. [https://orcid.org/0000-0002-0736-9199]

Members (5):
ALMS1, CYP17A1, CYP19A1, GRIA1, TP63

Exact source: HP:0010465
